Organism: Homo sapiens
Source: Harmonizome dataset Pathway Commons Protein-Protein Interactions
Set type: interacting protein
Association: protein-protein associations from low-throughput or high-throughput protein-protein interaction data
Measurement: association by data aggregation

Genes (1229):
PTGES3 EIF4A1 RPA1 KRT10 RFC1 STX4 KIF4A TAOK1 TSG101 HMGB2 CAPZA1 PRMT1 ABI1 PDHB YWHAB EEFSEC MRPS22 SEH1L RPL18 ZNF638 UBR3 TKT CLASP2 DDX39A ESYT2
COIL FLNC RPL27A GOLGA2 CPSF3 NCOA3 EHD4 IGF2R PFKM PBRM1 CNOT1 DDX17 KATNAL2 UBC RPS20 PES1 TF MRE11 RPF2 DKC1 GEMIN2 RPS19 MIDEAS SMARCE1 MYH13
LIMA1 EIF4G2 TRIM24 POLR1A KIF21A CYTH1 EXOC5 ATAD3B CDC23 RPS6KB2 SUPT5H TAF12 NRF1 SOX2 HIP1R GNB4 NKRF KIF11 DDX23 SYNE1 HNRNPM TOGARAM1 PSMC1 RAD50 MAP2K3
CPNE1 AFG2A ARSB MDN1 RCC2 RFC2 SLC3A2 TOP1 MYO1D VASP RPS3 FYTTD1 METTL13 MAPRE1 ANXA2 PWP1 ARL2 TBL1XR1 RPS27L PABPC1 SUMO2 RPL23A NUMA1 FLNA GAR1
PPP1CA RCC1 SSR1 BACC1 DDX42 ENAH NHP2 MRPL44 TAF15 PSMD2 RBM12 RAB11B PLRG1 NUCLEOLIN PSMA2 GIGYF1 LSM12 ENO1 EP400 RPS5 OXSR1 CHEK1 GNA14 SRP54 PAICS
SRSF5 C1QBP PRDX4 H4C6 SRSF2 YES1 TOP2A SRF YWHAG FAM120A EIF2S2 NDUFA2 SMARCB1 CAPG LUC7L2 MED1 ERLIN2 GTF3C2 LGALS7B PDLIM5 EIF3E CPSF7 CPNE3 LGR4 AHNAK
FN1 BAIAP2L1 SHROOM3 TAF7 SNRPE XRCC5 COPE RPS14 CDC27 BOP1 SMAD9 MED4 ITGA4 PSIP1 ACTL6A CREBBP KRI1 THEM6 TAF9 TUBB6 CLTB PPP2R1A LACTB UBN1 EXOC2
RPL29 NSF RCOR1 HNRNPUL1 POM121 BROX NUP153 DDX3Y SLC25A1 SMARCA2 GTPBP4 POLE CELF2 PFKL ATP5F1C ITGB1 NDC80 RNF2 GOLGA4 PSMG2 MYH4 NR3C1 RPN1 EIF3G HNRNPAB
RPS16 U2AF1 MED17 MORF4L1 DEK TGM2 KIF2C LRRC1 HBS1L TUBB1 PUF60 STXBP3 SEPTIN9 RPS3A SLC25A3 AQR PRPH DDX3X RBM10 HNRNPCL1 ZNF512B GCC2 VAPA PABPC3 PGK1
ARPC4 MRPL13 CHM DECR1 YWHAE GFAP TUBGCP3 ACAD11 ACACA SNW1 CPT1A ALDH1B1 NCBP1 UBA5 RPS26 ABCF3 DDX5 RPS13 ITGAV CHD1L MYO1C CUL1 LARP1 RBMX SEPTIN7
CCDC106 COMT HSP90AA1 PRPF8 ESYT1 GTF3C3 CLIC2 RPL18A DEPDC7 CNN2 ACTR3 PABPC1L HSPA8 RBM28 DHX9 HNRNPH1 EBNA1BP2 ATM ALYREF GNB2 CCT4 DDX47 LUZP2 PAK4 UBE2N
RPL36A PARP4 HNRNPA2B1 GOLGA3 FAU CAP1 SAR1A RPS11 CYTH3 NUF2 DHX36 TPR MRPS21 HSPA1L DDX46 SNRNP40 EIF5B MCRS1 VPS41 HP1BP3 FUBP1 SRSF3 FLG2 APOBEC3C CDK4
PRDX6 PDCD6IP ACSM2B EIF4G1 SUMO1 MRPS34 GNAI3 PROSER2 APC SMCHD1 AKR1C1 WIZ SRP14 H1-5 MED23 CDC73 AFG2B LARP4 PGAM5 CLIC5 HGS ILF2 H2BC12L HNRNPU UPF2
GATAD2B PURA H2AC1 VPS33B DOCK2 TTK SRI EXOSC10 RPL10A DDX27 HR ZC3H18 ACTB EIF4H PSMA5 EDC4 FSCN1 DNAH2 RPS8 XPO6 DLX4 UBTF HSPA1B PDCD5 SEC24C
RPS17 TFRC SUPV3L1 NPM1 CYTH2 ASH2L FDFT1 CDK9 DIDO1 MYLK2 AKT3 USP15 POGZ ANP32B POLR2C MLH1 CCT5 FERMT1 CLTC TAF4 TTLL12 HNRNPDL EXOSC4 LDLRAP1 SF3B1
TTC21B SEC23B VRK1 SMC4 KPNA2 ARHGEF2 GAB1 RPS4Y1 RPA3 PARVB MYBBP1A UBAP2L ATG2A AKT1 HSPB1 COPB2 PFKP FUS HDAC2 GAPDH BZW2 MCM6 CORO1C SF3A3 DAB2
RBM43 TLN1 PSMD11 ZSWIM9 SCN1A MACF1 SND1 RBM17 RPS2 KRT31 CBX3 ACTBL2 LASP1 DSP LRWD1 MYH14 BZW1 SMARCAD1 POLR1E CCAR1 RPL3 RPS15 DDX54 TUBG1 RPL19
PUM2 NAT10 RALY PLEC NIPBL ALKBH7 PPRC1 MED13 CCNB1 FLG EMG1 SERBP1 WDR18 DIAPH1 PNN NCAPD2 PSMC5 ABI2 DHX15 UBD KMT2A RAB35 RBMXL2 CDK1 ZC3HAV1
MCM2 AKT2 NOP2 STAG1 PAK1IP1 DIAPH3 EIF2S1 PSMC3 GTF2I MED24 ARCN1 SMARCC1 PTCD3 IGF1R BRI3BP NONO CORO1B BTK ZFP91 LAD1 PAXIP1 EIF3H GULP1 DPF2 SSBP1
APBB1IP ELAVL1 NUP155 SFPQ EXOC4 CDK3 HDAC1 RIF1 SET GATAD2A RACGAP1 RPL35 UBE2L3 DLD TWF1 RANGAP1 IGF2BP3 RIOK1 API5 GNB3 ATP5F1B ESR2 DNAJB11 PRPF6 PRPF31
G3BP2 NUP210 NR4A1 ECT2 TOP2B POLR2A ILK ETV6 FHOD1 COPA HSPA9 CWC15 ATRX CCT8 G3BP1 NDUFS3 MYH7B CCT7 STAT3 SRSF6 NBPF8 UBL4A RPLP2 DHX30 RSU1
NAA15 ECPAS MSH6 ATP6V1B2 BRIX1 ADNP TUBGCP2 THOC1 RPS24 MYO6 RPS18 KANSL1 TPM3 DNAJA1 CNN1 ACTC1 KRT2 PRPF40A NCAPG HRAS EPS8 DMAP1 POP1 SRP72 TIAL1
SLC7A6 RAB5C AP3B1 IK CPSF2 SRPK1 DNM2 RPSA EIF2S3 SIN3A EPRS1 DNAJB1 PA2G4 NDUFA5 RPL13AP3 MRPS2 MAPKAPK2 ASB2 S100A8 ARFGEF2 RPL28 AIMP2 ZNF326 RPS6 IMPDH2
DYNC1H1 LGALS1 THOC6 RTRAF RAB7A XPO1 HEATR4 EEF1B2 KDM1A H3-3A RFC4 LYAR AGO1 PRRC2C LDHB RPS12 SEPTIN2 HNRNPC PDCD10 TCP1 INTS1 RPL13 ROCK2 MYL12B DDX21
CSE1L YWHAZ AP2B1 NAPA CSTF3 ALDOA TOM1L1 ACTN3 PCBP2 MAGED2 SNRNP200 WDR62 EWSR1 LAMB1 BCAS2 EPB41 VPS35 MATR3 MYL4 TUBA4A SUGT1 CPSF1 RPS25 CLCF1 DDX39B
FASN TAF6 H2AZ2 BAG2 DOK6 EPPK1 MRPL45 NELFCD DDX50 KIDINS220 DOCK1 PABPC5 HNRNPR SNUPN DDX1 GLRX3 ILF3 DDX41 NSUN5 WDR33 PARVA GNB1 VCL PSMB3 EXOC3
FLOT2 DDX18 CTTN AARS1 NARS1 BUB1B TRUB1 PKM STK31 TTC9C PDPK1 SART1 MAP2K2 AURKA FTSJ3 DDX19B ANAPC5 SRSF9 DCTN2 SQSTM1 SMC1A ANXA1 CPSF6 HNRNPH2 DIMT1
CNTRL SPTAN1 SEC31B CACYBP PURB RBM25 SMARCD1 KARS1 SMAP2 AP1B1 EEF2 DDX6 UTP3 FLNB PHB2 CHD7 TFAM PDAP1 MRPS31 SMARCC2 HADHA EEF1A2 RPS10 TUBA3E IPO5
POLR2E PREPL H2AX NOP56 SRRM2 PLK1 SNRPB IQGAP1 H2BC11 HNRNPA0 RFC3 SF3B4 AURKB YBX3 DBN1 EEF1A1 H1-1 MOV10 SMN2 PRKCB TMPO MRPS27 MRPS15 SUPT16H HSPD1
RPL31 GTF3C1 EIF5 ZFR ESR1 ANLN EIF3L MED16 GSTK1 VIM CHERP TARS1 RPS6KA4 RPL32 UBE2Q1 EXOC1 ARPC3 PSMD13 EIF3B RUVBL2 ACTR1A PTPN23 SMARCA5 GSDME TOX4
MRTO4 PIK3CA FANCI NCKAP1 LUC7L3 SRC RING1 ST13 RPS7 WASF1 RAD18 DHX8 CDC16 MCM3 GDI2 SART3 RPL4 S100A7 CCT2 RBBP5 STAU1 HNRNPL DNM1L LAS1L CLP1
NRIP1 RBM45 RPLP0 HELLS PSMC4 MYL6 ACIN1 MAP1LC3A ATP9A CCT3 ORC2 RANBP2 EIF3F ACLY SRRM1 MTA2 RRP1B SPOUT1 CWC27 VPS26A MRPS5 MYH10 HACD3 SURF6 PDLIM7
MTDH E2F6 NACA GNL2 LONP1 KTI12 ADAP1 MYO15B MYH9 SIPA1L2 RAP1B SF1 ARF5 G6PD CHD3 HMGB1 SF3A1 WDR36 BUB3 RBBP7 DNTTIP1 RRP1 RRBP1 GNL3 COPS3
SNRPD3 SMC3 RPL5 H2BC21 MYH7 PIP RPL15 TRIP12 ATAD3A SENP3 KPNB1 SNRPD1 KIF27 ITK PSMD12 ATP5F1A RPS4X BTAF1 RPL13A CAPRIN1 SYMPK ARF4 COPS5 ANAPC1 RAB10
GTF3C4 DDX19A EMD RPL24 AKAP9 RPL6 NAPG EIF4A3 PTBP1 RUVBL1 DRG1 PPP2R1B STON2 STIP1 EIF2A SCRIB RPN2 RPL23 TK1 ARAP1 RPL11 SNRPA TARDBP PSMG1 COPS6
EPS15L1 UBE2M VMAC TRAP1 MED12 TUBB SMC2 RPL36AL USP39 CDC5L U2SURP SRSF1 PAFAH1B2 CHD8 GCN1 BICD1 THOC2 NR2F6 RPL8 LIMS1 TRIP13 CDK12 IGF2BP1 CSNK2A1 SNRNP70
MRPS23 RTCB TEX10 PRPS2 UBA52 PSMB2 VAV2 PRKAG1 SNCA MAP2K7 CLNS1A USP48 RPS15A TUFM SRSF11 NCCRP1 ARHGEF4 ARF6 AR LRRC59 NDUFA9 TCOF1 HLTF JUP SNU13
EXOSC6 FERMT3 INO80C NCAPH SRP68 SOS1 CDKN2AIP HDLBP NIBAN2 NDUFV2 EIF3I RBM14 GEMIN4 PSMD1 CTNNA1 RAE1 SPTBN1 H3C2 GSPT1 LDHA CHD4 UBB NACC1 ITGA5 RAP2B
ARPC2 MED27 SEC22B EXOC7 SRSF7 CSK EPB41L5 RBM15 IGF1 FLOT1 ARID1A MED14 CSNK2B XRCC6 NECAP2 NELFB HSP90AB1 BLOC1S1 MRPS28 OLA1 CKAP5 RPA2 MDH2 SSB CYFIP2
RSL1D1 KRT5 MPP1 HSPG2 CTNNB1 SF3B2 UPF1 EPN1 ZW10 MYO1B DYNC1LI2 FBL H2AC20 EPS8L2 VPS28 WASF2 POLD1 GSN ETF1 RPL17 MLLT1 SNRPB2 RBM47 AFDN BABAM1
ANXA7 CAND1 YWHAH RAC1 SEC61B RBBP4 MAD1L1 DCTN1 UCHL5 INTS12 PRDX3 RFC5 CCNT1 U2AF2 EP300 POF1B PKN2 KIFBP PICALM RBM4 MKI67 LRBA HNRNPA1 QKI TECR
AIFM1 HIRA PCNA NOP58 ORC3 MLKL NUDC NCOR1 LCP1 KHDRBS1 TRIM28 YY1 RIMS2 KAT8 FEN1 EIF4G3 MVP STOM YTHDC2 RNH1 GLUD1 TBL2 BLM RPS9 ZYX
EHD1 HNRNPF HMGA1 BAZ1A NBN RPL12 BMP2K RPL14 HSPA6 CFL1 CPSF4 ABCF1 SETX QARS HNRNPA1L2 RPL7A ATR WDR5 TUBB4B RB1 DICER1 PCF11 COPG2 PSMA6 AP2M1
BAG6 UNC45A LRRC40 SNAP23 PHB1 SLC25A5 PIK3R4 HCFC1 MYL6B ACTN4 TUBB3 PHGDH NUP37 SF3B3 PHF20 RACK1 NFKB1 PSMC6 YTHDF2 GALE SHOC2 PRKRA PRPF19 WNK4 GART
HCFC2 RPL22 HNRNPD PRMT5 RBM39 MCF2L NOL9 IPO9 PARP1 RPL21 DOK1 IPO4 COPB1 PKP3 MTOR HSP90B1 NEBL SRPK2 INTS13 ANKFY1 NR2F2 SGK1 ARAP3 TAF1 ACOT13
SEMG2 PABPN1 KRT18 GLYR1 HNRNPA3 SFN H1-2 POLR1C GMPS SIPA1 RRP12 MSN IDI1 NR2C2 PPID PRP4K DLGAP4 BUB1 MSH2 GTF3C5 PRPF4 ARHGEF1 KPNA1 LMNA CGN
RMDN3 HSPA12A NEFH INTS3 CAPZB SIRT7 KRT1 RPS23 FXR2 EIF3K NFIC PPP2CA PSMB5 KANK2 SRP19 SERPINB4 COPG1 AP2A2 MGA PAK1 SCYL2 RPL10 PDIA6 RPL26 RPL36
PSMD3 RPL3L RPL7 NOLC1 VPS13D XRN2 BRK1 KMT2D PI4KA GSTO1 MAP4 MYO3B AKAP8 SMTN MRPS6 THRAP3 FIP1L1 YBX1 MRPS9 SPTBN2 SPRR1B WAPL PSMB1 DNAJC13 HTATSF1
SYNGAP1 ACTR2 PRKDC CDK2 BCL7C ACTN1 BCLAF1 PSMC2 EPS15 IMMT RPL37A YWHAQ CCT6A FMR1 SUB1 BRD8 RDX AP2A1 HNRNPK FARSB RAD21 SYNCRIP HSPA5 LRRC47 NCOR2
EFTUD2 MBD3 NUP205 MORF4L2

Gene list: PELP1
proline, glutamate and leucine rich protein 1. This gene encodes a transcription factor which coactivates transcription of estrogen receptor responsive genes and corepresses genes activated by other hormone receptors or sequence-specific transcription factors. Expression of this gene is regulated by both members of the estrogen receptor family. This gene may be involved in the progression of several types of cancer. Alternative splicing results in multiple transcript variants. [provided by RefSeq, May 2013] (NCBI Entrez Gene Database, 27043)
Link: http://www.ncbi.nlm.nih.gov/gene/27043
